extracellular space
Homo sapiens, Harmonizome dataset COMPARTMENTS Text-mining Protein Localization Evidence Scores

That part of a multicellular organism outside the cells proper, usually taken to be outside the plasma membranes, and occupied by fluid. (Gene Ontology, GO_0005615)

Set type: cellular component
Association: protein-cellular component associations from automated text-mining of biomedical literature
Measurement: association by text-mining

Genes (1058):
APOB, CRP, SERPINC1, F2, LPA, APOE, APOA1, F3, INS, PLG, COG2, ALB, IGFBP3, IGF1, LPL, PLAT, VWF, F7, LDLR, IGFBP1, CETP, IGFBP2, SERPINF2, SERPINE1, APOA2,
ITGA2B, LCAT, PON1, APOC3, SCARB1, F8, F5, IL6, OLR1, IGFBP5, HMGCR, FN1, PROS1, ABCA1, HP, CD36, HPR, LEP, SCARB2, FBL, SELP, PCSK9, SHBG, CDK5, ICAM1,
THBD, ACE, MTTP, TNF, PLA2G7, AMH, PPBP, VCAM1, IGFBP6, PLTP, LIPC, ITGB3, SELE, SOD2, F12, CCL2, FGB, SEBOX, TF, FBLL1, GOT2, INHA, PAPPA, F9, FGG,
CYP7A1, PF4, GOT1, IL1B, MYDGF, FGA, CP, CD79A, APOC2, TFPI, CSN1S1, MTHFR, APOA5, NOS3, CDKN2A, CDKN2D, APOH, PLA2G1B, ABCG1, TGM4, CPB2, HBA2, PPARG, KNG1, GPX1,
GGT1, MPO, FST, GPX5, GPX4, IGF2, HBA1, ALPL, MAEA, ALPP, ALPG, TTR, IL23A, CD4, IL12B, RETN, APOA4, CHD1L, CAT, EBI3, SERPIND1, VLDLR, CD40LG, FTH1, ITGAM,
TGFB1, FTL, C3, IL12RB1, LIPG, USF1, SAA1, APOC1, SREBF2, PON2, PLAU, IGFBP7, PPARA, FDPS, IL27, ELANE, GNRH1, F2R, AFP, IGFBP4, SCARF1, F10, MMP9, SREBF1, ASRGL1,
PON3, SULT2A1, TLR4, FCN2, ANGPTL3, PTH, NSG2, GCG, AKT1, GHR, IGF1R, HRG, CEL, IL10, REN, CST3, IL1A, DECR1, ABCG5, ABCG8, CD40, POMC, CXCL8, RBP4, NAMPT,
COG1, FASN, APOM, SPINK5, CSF2, SOAT1, F13A1, GP1BA, NPC1L1, PNLIP, PLGLB1, TP53, DLL1, LYZ, APOD, VEGFA, KDR, FCN1, GPX2, PIK3C2A, PGF, APOF, FGF2, ANGPTL4, NPC1,
FDFT1, KLKB1, GPIHBP1, HMGA2, CDK5R1, SERPINA1, EDN1, CXCL16, GHRL, CD34, IL27RA, CXCL10, INSR, CDH5, FCN3, FABP2, GGT2P, TLR2, SOD3, CD86, AHSG, PCLAF, LTF, INHBA, ESR1,
IL18, MMP2, ETV3, ANXA5, CDK4, SAA2, COX5A, LRP5, PROM1, CASP3, HPX, IL12RB2, BGLAP, LRP8, SCD, TNC, SDC2, IFNGR2, MGAM, PAPPA2, PCDH8, SERPINH1, CD68, INHBB, CDKN1A,
SERPING1, STAT3, DGAT1, DGAT2, PLA2G10, IL2, FSHR, IFNG, JUN, NR1H3, ITGA2, CCL3, CD44, IL1RN, HCAR2, GC, PLA2G2A, TSPO, CD63, KLK3, FOXP3, C1S, IFNGR1, LIPE, PTGS2,
FLT1, CADM1, FBXL20, CYP27A1, PSRC1, CD83, MYLIP, BCHE, POU2F3, FGF1, LRP2, MASP2, GH1, SORT1, GSR, GET4, SERPINA5, ADAMTS13, TNFRSF1B, B2M, PTGIR, SYK, CELSR2, LBP, ESAM,
PRL, BGN, CES1, CD80, SOAT2, DNAH8, TGFA, HMGB1, AMBP, MB, MSR1, LEPR, IRS1, CENPV, ACP3, TTPA, ITGB2, STAT4, SRC, TAF1, INSL3, AGER, FADS1, HSPD1, IL4,
NR1H4, THPO, C5AR1, CTSC, SAR1B, CXCL1, SERPINA12, SUMF1, APOL1, FABP4, REL, IRF6, MDM2, THBS1, TNFRSF11B, CDKN2C, RRBP1, SST, GIP, ITIH4, STAT1, LDLRAP1, IRF1, SLC1A2, AGT,
FGL2, CTSB, MBL2, IGFALS, TIMP1, ITGAL, GHRH, SPP1, MMP1, IL12A, CDK6, CCR2, SLCO1B1, CCND1, PROC, HMOX1, LOX, PNPLA3, CXCL9, PLVAP, PCSK7, NAAA, FGF21, RELN, HRAS,
PTAFR, CYBA, CDK2, IL10RB, APCS, CCL5, CTSD, IFNL3, CARD17P, MIF, CAV1, MASP1, IGF2R, SERPINB2, TG, PDGFB, CDK5R2, LRP6, ARL6IP5, FGL1, RARRES2, FCGR1A, CLU, PEMT, C1R,
GSTA1, GSTA3, LRP1B, GLB1, TXNL4B, FADS2, CCL4, GSTA4, GSTA2, MBTPS1, TNIP1, APP, GP9, MCAM, C4A, TIE1, GP6, VCAN, IL6R, MLX, MAPK3, NELFCD, ITLN1, TRIM37, POLDIP3,
IFNA1, PLIN2, GAPDH, CTSG, DCN, TBX21, UBAP1, MANF, PROCR, HLA-C, TRIB1, SELL, OCLN, F13B, CXCL12, SERPINB1, CCN2, CMA1, C1QBP, NFKBIA, PTPN22, APOC4, AMFR, MOG, CDKN2B,
VEGFD, HMGA1, APOBR, CXCR6, MYD88, TAGAP, KIF6, HBEGF, TNFRSF1A, AQP4, NOX4, JAK2, MLXIPL, HNRNPD, PER2, TNNT2, MMP14, SMPD1, DUOX1, PCNA, DUOX2, SH2B3, IL23R, CYGB, BAX,
CTSS, NKX2-3, HSPA4, ITGA4, IGSF1, CHRD, GLP1R, IL2RA, DPP4, IL18RAP, S100A8, TNXA, HMGCS1, TNXB, CCN1, PPIG, PER1, CFH, CCL20, IL17A, RAC1, ACVR2A, CFD, RAC3, ABO,
FTO, GPR176, MGP, FOS, TLR3, HSD3B1, SLC1A3, ELOVL6, TFRC, STAB1, NAT10, LGALS1, ADRB3, GPX3, EGR1, MMP3, CSH1, CPA6, CPB1, DNTT, ACVR1B, TNR, G6PD, AVP, CXCL2,
CD9, MAPK1, PAEP, AAAS, CXCR2, TIMP2, TGFB2, LTA, NPPA, A2M, GLS2, NOS2, S100A12, CBS, ICAM2, CXCL5, TNFAIP3, FCGR2A, CXCL14, IFNB1, CSH2, PRTN3, SERPINA4, ALLC, P4HB,
EGFR, ZFYVE9, NGF, UTS2, OR4F29, TJP1, CTRL, SLC6A4, CDKN1C, AR, NT5E, NAPSA, COASY, ABCB4, SRY, ITGAV, SOCS3, CFB, ACLY, LPO, CFP, ADIPOQ, RFC2, CCL13, IRF5,
PPP1R3B, CSN3, MAPK8, ACTG1, FGR, SELPLG, C1QA, ANGPTL5, CILP2, THADA, HNF1A, RNASE3, ADAM12, NUTM1, CXCL3, BMP2, TAC1, LGALS13, TRAF3IP2, ATP12A, ATP4A, IL2RB, ELP1, SERPINA6, CABIN1,
TSKU, IGLV3-10, CALM1, CXCL11, MPI, ACAT1, FURIN, CCR7, CALM3, SQLE, CALM2, MAPK14, CHI3L1, RNASEH2A, SORL1, LGALS3, PCYOX1, CBY3, DAB2, M6PR, IRS2, CCT4, CYP2C9, GDF9, LIPA,
TYK2, ACSS2, FIBCD1, CIDEB, AMY2A, ACTB, B3GALT4, GSK3B, SDC1, PYY, FGD1, SERPINA7, NPC2, ADRB2, GSN, CD163, IL18R1, STARD8, LCN2, ESR2, NOD2, ATP1A1, TAP1, ANGPTL1, CYP3A4,
ACHE, ANXA1, BCL2L1, ANOS1, PER3, OR10K1, IAPP, S100A13, CNR1, AK6, ERBB2, PATE1, GATA3, LYVE1, PRSS21, LYN, CIB1, TPO, ITGB8, CSF3, ITGB7, PTK2, AOC3, PPARD, IRGM,
CALR, FADS3, ANXA2, MMRN1, HTRA1, ADA, PDPN, MAPT, IL11, LATS1, PTPN1, THY1, GJA1, SPARC, RXFP1, BMI1, PTEN, NPY, RORC, SCAP, SIRT1, MBP, OR10K2, CYBB, CD81,
GALNT2, MPIG6B, RAC2, F11, CASP8, RXFP2, ANGPTL2, HAMP, PRRC2A, TBXA2R, RGS1, TBX2, COMT, NPS, NOTCH1, VASP, FLAD1, FGF19, SMAD2, PTGDS, CD5L, LPP, FLG, FBN1, ZPR1,
KLK1, SLC6A1, CLDN7, PBX4, GPANK1, CDH1, CCND2, ELOVL2, ABCB1, CDH13, BLOC1S4, STAR, PNPLA2, FASLG, NFKB1, TSLP, VAV1, IGHV3-30, ANGPT2, GUSB, CTSK, MVK, LSR, VAT1, MMP7,
NPR1, PHF12, CLDN1, IGFBPL1, IL10RA, PZP, MCM8, LAP3, TLR7, P2RX7, GUCY2C, TGM2, NR3C1, TLR9, PLA2G2D, ITGB6, MEFV, RB1, CCR5, PTPN11, RAP1B, RNF114, BMP4, IGLV3-9, NEUROD1,
MSTN, SLC10A2, CYP51A1, HMGCS2, IL2RG, VCL, EDNRA, SEM1, CLPS, CCNI, NCAM1, ADH1B, TWSG1, MMP12, RICTOR, IRF8, TNFSF15, PLIN1, TTC39B, STX8, NID1, NPPB, KLK5, CXCR3, DSG1,
CCK, STMN1, ABCA7, IFIH1, CAST, PNMA1, ALOX5, PLA2G12B, LRG1, PADI4, LPIN1, AADAC, TMEM39A, PRNP, CLEC3B, P2RY12, NOVA2, ERAP1, S100A9, MMP8, ANG, DSG3, PSMC6, TBXAS1, IGLV5-48,
CR1, CTSL, FOXO1, TRHDE, FBXL19, NONO, SFTPD, GCK, TGM5, CUBN, CASP9, CD59, EIF3H, CTLA4, IGLV1-47, SCP2, SRR, CCR6, CYP2E1, TAT, DLK1, CCL17, CA1, SAA4, ELN,
RPSA, SERPINA2, TTC34, PSMD10, SUGP1, CCL22, CBLIF, NCAN, C1QC, ITGB4, GFAP, HSD11B1, TNFRSF14, CSF1R, TCHH, ZNF664, PANX1, TRH, IL22, MMD, LPIN2, CNTN1, CCL8, FAAH, MTOR,
BDNF, KCNJ10, HDLBP, HAND1, SERPINB6, KRT18, ALOX15, TNFSF13B, ACACA, CA2, S100B, XIAP, SMPD2, CLDN5, FGF7, TNNI3, TLR6, MRC1, CCN3, PARP1, SEMA6C, CDK1, IL1R2, ADM, SLC27A1,
KCNJ13, DMRTA1, CDKN1B, CD5, PRF1, CD74, C5AR2, CSN2, BTNL2, HAS3, CYP4V2, BCL2A1, SOST, BHMT, B4GALNT2, LCK, GZMB, STAB2, FGF23, IL1R1, LPAL2, ANK1, HADHA, CALCA, IDO1,
SPTLC3, PRODH, ABCB11, MAP2K3, TNFSF4, FLT3, CDK7, SP1, SFTPB, WT1, ALOX12, LCA10, PIGF, TLR1, MMP25, PLA2G2E, GNRHR, BCAN, HABP2, CCL11, MS4A1, AKR1B1, TES, IGLV2-14, PKLR,
ZDHHC23, GPR83, CES3, KLK7, HNF4A, ATR, BMP6, ORM1, TXN, GPR135, CDKAL1, GPR85, NR3C2, DR1, FLNA, CCN4, ENTPD1, LUM, IL3, SPG7, GOLPH3, SLC43A2, FSHB, AHR, CD19,
EDA, FBLIM1, ATM, GSTT4, NOX1, CCNH, GRHL1, ACAN, CPT1A, GSTT1, WARS1, PKM, LY96, SMAD3, CARD9, A1BG, MYLK, MFAP4, OAS2, IL4R, PDZK1, LCP2, G6PC1, PLA2G4A, CCL18,
CHRFAM7A, CREB1, ACVR1, PLCG2, FGFR1, FYN, NR1I2, CCN6, INSIG2, SPTLC1, MLN, DKK1, PRDX1, SMUG1, TNFSF14, OSBP, KRAS, ABCG4, HLA-A, ITGA6, KLK8, CD38, SRI, GJA4, DYNLL1,
CDKN2AIP, GDF11, AURKAIP1, PGR, CSGALNACT1, PRSS1, LTB4R, CCND3, CCL15, SPOCK1, CTSA, COL1A2, A2ML1, DHCR7, TGFBR1, NRAS, SLC5A7, CCL19, DNM2, ACD, MMP13, GAS6, PRAP1, NLRP3, AZU1,
LOXL2, IFNA2, TGFBR2, IL5, CXCL6, FABP3, ENO1, EVPL
